Organism: Homo sapiens
Source: Harmonizome dataset GeneRIF Biological Term Annotations
Set type: biological term
Association: gene-biological term associations from literature-supported statements describing functions of genes
Measurement: association by literature curation

Genes (8):
CDK4 GLI1 MDM2 OAS1 SAA1 SLC2A1 TP53 TSPAN31

Gene list: sas
